Organism: Homo sapiens
Source: Enrichr library DSigDB
Set type: genes related to a drug: targets, kinase assay hits, perturbation signatures and literature links
Resource: http://tanlab.ucdenver.edu/DSigDB/DSigDBv1.0/

Genes (12):
AHR, AR, BAZ2B, CYP1A2, CYP2S1, ESR1, GFER, MAP3K3, MCL1, MPO, NAT1, NAT2

Gene set: 2-aminofluorene CTD 00000638
